# cell cycle progression through the G2/M phase transition: delayed (methyl methanesulfonate)

Organism: Saccharomyces cerevisiae S288C
Source: Saccharomyces Genome Database phenotype annotations

Genes whose perturbation gives this phenotype (1):
- SLX5 (SUMO-targeted ubiquitin ligase complex subunit SLX5): null, classical genetics PMID:27134171

Parent terms: is a cell cycle progression through the G2/M phase transition: delayed
